# decreased total body fat amount

Organism: Mus musculus (genes given as human orthologs)
Source: Harmonizome dataset MPO Gene-Phenotype Associations
Set type: phenotype
Association: gene-phenotype associations from phenotyping studies of knockout mice
Measurement: association by various assays depending on phenotype

less than the normal total amount of connective tissue composed of fat cells within the entire body (Mammalian Phenotype Ontology, MP_0010025)

Genes (224):
ACACB, ADAMTS1, ADCY3, AEBP1, AGL, AGPAT2, AGRP, AGT, AHCYL1, AHNAK, AKAP9, AKT1, ALPL, AMACR, AMER1, ANGPTL2, ANGPTL4, APOE, ARHGEF4, ARPC2, ASPA, ATN1, ATRN, BAZ1B, BCKDK,
BMAL1, BSCL2, BUB1B, C3, CAMKK2, CAV1, CAVIN3, CBL, CBX6, CD14, CD200, CDH23, CELSR1, CERS6, CHAD, CHD7, CHRNA9, CIDEB, CIDEC, CISD2, CNR1, COL1A1, COL4A5, CREB3L1, CRHR2,
CRTC3, CUL7, CUX1, CYB5R4, CYP11B2, CYP20A1, DBN1, DLG2, DLG4, DLL1, DNASE1L2, DSG1, DSG3, DUSP1, E2F1, EFEMP1, EIF4EBP1, EIF4H, EIF6, ELMOD1, ERCC2, ERP44, ESYT3, FBXO11, FECH,
FTO, GAMT, GATM, GCGR, GHSR, GLP1R, GNAS, GPR22, GRIN2D, GRM5, GTF2IRD1, HADH, HEXB, HRH1, HTR2C, HTR6, HTRA2, INSR, IRS1, KCNJ12, KIAA1549L, KLF15, KLF3, KMT2E, KMT5B,
LCLAT1, LEPROT, LGALS12, LGI1, LIN28A, LMNA, LPAR1, LRIG1, LTBP1, MAPK8, MARK3, MARK4, MBOAT4, MC2R, MCHR1, MCM2, MECOM, MFSD2A, MIR378A, MPI, MSTN, MTARC2, MYBPC3, MYO6, MYO7A,
MYSM1, NCOA3, NCOR1, NEB, NMUR2, NOX3, NPTN, NPY6RP, NR1H4, NR2C2, NR2E1, NSUN2, NTS, NXN, OPA1, OPA3, OSTM1, PCK1, PEDS1, PFN1, PGF, PHEX, PHF2, PHIP, PIK3C2A,
PIP4K2B, PITX3, PLAU, PLIN1, PLIN2, POLG, PPARG, PRDM4, PREP, PRKCE, PSIP1, PTHLH, PTPN2, PYY, RAB6B, RAD23B, RAPGEF3, RASGRF1, RETREG3, RGS5, RLN3, ROR2, RRM2B, RUNX3, RYR1,
SAMD4A, SCP2, SEC61A1, SERTAD2, SFRP1, SFRP2, SIRT6, SLC12A2, SLC13A5, SLC20A2, SLC25A21, SLC25A25, SLC25A30, SLC2A4, SLC38A10, SLC3A1, SLC5A2, SLC6A19, SMCO2, SOCS3, SOD2, SOX8, SPTB, SRA1, STAG1,
STARD13, STAT5B, TBC1D1, TCF7L2, TGFB1, TMUB1, TNIK, TPGS1, TRIB1, TRPC3, TTLL4, TWIST2, UBE3B, UBR1, UMOD, UNC79, USH1C, VGF, VIPR2, WHRN, XDH, XPNPEP1, XYLB, ZFAND5

Link: http://www.informatics.jax.org/searches/Phat.cgi?id=MP:0010025
